Organism: Homo sapiens
Source: Enrichr library GeDiPNet 2023
Set type: genes associated with a disease
Resource: http://gedipnet.bicnirrh.res.in/

Genes (49):
- PKHD1 (PKHD1 ciliary IPT domain containing fibrocystin/polyductin)
- IFT80 (intraflagellar transport 80)
- DOCK6 (dedicator of cytokinesis 6)
- IQCB1 (IQ motif containing B1)
- TCTN2 (tectonic family member 2)
- INPP5E (inositol polyphosphate-5-phosphatase E)
- WDR19 (WD repeat domain 19)
- TMEM107 (transmembrane protein 107)
- MPI (mannose phosphate isomerase)
- RBPJ (recombination signal binding protein for immunoglobulin kappa J region)
- NOTCH1 (notch receptor 1)
- RPGRIP1 (RPGR interacting protein 1)
- PNPLA6 (patatin like domain 6, lysophospholipase)
- TMEM231 (transmembrane protein 231)
- POC1B (POC1 centriolar protein B)
- SDCCAG8 (SHH signaling and ciliogenesis regulator SDCCAG8)
- SLC40A1 (solute carrier family 40 member 1)
- TMEM216 (transmembrane protein 216)
- B9D1 (B9 domain containing 1)
- INVS (inversin)
- DYNC2I2 (dynein 2 intermediate chain 2)
- IFNL3 (interferon lambda 3)
- MKS1 (MKS transition zone complex subunit 1)
- DYNC2H1 (dynein cytoplasmic 2 heavy chain 1)
- WDR35 (WD repeat domain 35)
- B9D2 (B9 domain containing 2)
- DLL4 (delta like canonical Notch ligand 4)
- DOLK (dolichol kinase)
- IFT54 (intraflagellar transport 54)
- TTC21B-AS1 (TTC21B antisense RNA 1)
- CEP55 (centrosomal protein 55)
- NPHP4 (nephrocystin 4)
- HAMP (hepcidin antimicrobial peptide)
- TTC21B (tetratricopeptide repeat domain 21B)
- RPGRIP1L (RPGRIP1 like)
- EOGT (EGF domain specific O-linked N-acetylglucosamine transferase)
- HJV (hemojuvelin BMP co-receptor)
- CSPP1 (centrosome and spindle pole associated protein 1)
- DYNC2I1 (dynein 2 intermediate chain 1)
- WDPCP (WD repeat containing planar cell polarity effector)
- CEP290 (centrosomal protein 290)
- ARHGAP31 (Rho GTPase activating protein 31)
- CYP7B1 (cytochrome P450 family 7 subfamily B member 1)
- TMEM67 (transmembrane protein 67)
- CC2D2A (coiled-coil and C2 domain containing 2A)
- NPHP1 (nephrocystin 1)
- NPHP3 (nephrocystin 3)
- CEP164 (centrosomal protein 164)
- DZIP1L (DAZ interacting zinc finger protein 1 like)

Gene list: Congenital Hepatic Fibrosis
